Ephrin type-B receptor 1 (EPHB1)
Therapeutic Target Database, literature-reported target

Gene: EPHB1
Synonyms: hEK6; Tyrosine-protein kinase receptor EPH-2; Neuronally-expressed EPH-related tyrosine kinase; EPHT2; EPH-like kinase 6; EPH tyrosine kinase 2; ELK; EK6
Class: Kinase
EC number: EC 2.7.10.1
Function: The signaling pathway downstream of the receptor is referred to as forward signaling while the signaling pathway downstream of the ephrin ligand is referred to as reverse signaling. Cognate/functional ephrin ligands for this receptor include EFNB1, EFNB2 and EFNB3. During nervous system development, regulates retinal axon guidance redirecting ipsilaterally ventrotemporal retinal ganglion cells axons at the optic chiasm midline. This probably requires repulsive interaction with EFNB2. In the adult nervous system together with EFNB3, regulates chemotaxis, proliferation and polarity of the hippocampus neural progenitors. In addition to its role in axon guidance plays also an important redundant role with other ephrin-B receptors in development and maturation of dendritic spines and synapse formation. May also regulate angiogenesis. More generally, may play a role in targeted cell migration and adhesion. Upon activation by EFNB1 and probably other ephrin-B ligands activates the MAPK/ERK and the JNK signaling cascades to regulate cell migration and adhesion respectively. Involved in the maintenance of the pool of satellite cells (muscle stem cells) by promoting their self-renewal and reducing their activation and differentiation. Receptor tyrosine kinase which binds promiscuously transmembrane ephrin-B family ligands residing on adjacent cells, leading to contact-dependent bidirectional signaling into neighboring cells.

Drugs by highest clinical status
Investigative: PMID19788238C66 (inhibitor); PMID23489211C20 (inhibitor)
